# termination of RNA polymerase II transcription, poly(A)-coupled

Organism: Macaca mulatta
Source: Gene Ontology annotations
Aspect: biological process
Evidence codes: IBA biological aspect of ancestor

An RNA polymerase II transcription termination process in which cleavage and polyadenylylation of the mRNA 3' end are coupled to transcription termination.

Genes annotated directly (2):
- PCF11 (PCF11 cleavage and polyadenylation factor subunit): involved in, IBA
- SCAF8 (SR-related CTD associated factor 8): involved in, IBA

Identifier: GO:0030846
Parent terms: is a termination of RNA polymerase II transcription
